Signaling by RAS mutants
Homo sapiens, miEAA, miRPathDB Reactome mature

microRNAs (22):
- hsa-miR-1268a
- hsa-miR-19a-3p
- hsa-miR-642b-5p
- hsa-miR-370-3p
- hsa-miR-3115
- hsa-miR-126-3p
- hsa-miR-585-3p
- hsa-miR-4662a-3p
- hsa-miR-7973
- hsa-miR-1243
- hsa-miR-224-5p
- hsa-miR-139-5p
- hsa-miR-520g-5p
- hsa-miR-1268b
- hsa-miR-181a-5p
- hsa-miR-3654
- hsa-miR-6859-3p
- hsa-miR-31-5p
- hsa-miR-140-5p
- hsa-miR-143-3p
- hsa-miR-550a-3p
- hsa-miR-487a-3p
